Organism: Homo sapiens
Source: Biocyc, Enrichment Map gene sets

Genes (27):
MBOAT1, AGPAT5, PLPPR4, LCLAT1, AGPAT4, MBOAT2, DGAT1, GPAM, MOGAT1, LPCAT3, PLPP3, PLPP1, PLPP2, PLPP4, MBOAT7, MOGAT3, DGAT2, ABHD5, GPAT3, AGPAT1, AGPAT2, PLPPR3, LPCAT4, AGPAT3, PLPPR2,
GPAT2, GPAT4

Pathway: diacylglycerol and triacylglycerol biosynthesis
Identifier: TRIGLSYN-PWY
